Gene set: Keratitis
Species: Homo sapiens
Database: Harmonizome dataset DisGeNET Gene-Disease Associations
Link: https://www.disgenet.org/browser/0/1/0/C0022568
Set type: disease
Association: gene-disease associations curated from genetic association studies
Measurement: genetic association by data aggregation from genome-wide association and other genetic association studies

Genes (152):
ABCA12, ABCC11, ABCC8, AHSA1, AIMP2, AIRE, ALOX12B, ALOXE3, APOE, AQP6, ARSA, ATF4, AZGP1, BCL2, CALCA, CAMP, CASP1, CASP3, CASP9, CAT, CCL2, CCL3, CD38, CERS3, CFTR,
CHI3L1, CHRM3, CLEC4E, CLEC7A, CNTF, COL7A1, CRK, CRLF1, CXCL1, CXCL12, CXCL8, CXCR2, CXCR4, DDB2, DEFB1, ERCC2, ERCC3, ERCC4, ERCC5, ERCC6, FBXW7, FGFR2, FLG, GJA1, GJB2,
GJB6, GRAP2, HERC5, HMGB1, IKBKB, IKBKG, IL10, IL12B, IL13RA2, IL17A, IL17RC, IL1B, IL21, IL23A, IL24, IL36RN, IL6, IRAK1, ISG15, ITGAM, KIF22, KLHL27, KRT14, LTF, MAP3K7,
MAPK1, MAPK14, MAPK8, MBTPS2, MIF, MIP, MMP12, MPO, MTOR, MYD88, NFKB1, NGF, NIPAL4, NLRC3, NLRC4, NLRP12, NLRP3, NOD2, NR2C2, NTRK1, NUDT11, OLR1, PANX1, PAX6, PECAM1,
PLA2G1B, PLA2G2A, PLA2G6, PLB1, PLEC, PNPLA1, POLDIP2, POLH, POLR2B, PROX1, RNF19A, S100A8, SERPINF1, SIGIRR, SIRT6, SMOX, SPINT2, SPP1, SUMF2, TAT, TGFB1, TGM1, THBS1, TIPE2, TLR1,
TLR2, TLR4, TLR9, TMSB4X, TNF, TNFRSF11B, TNFSF10, TP63, TPT1, TREM1, TREM2, TRIM8, TRPV1, TSLP, TSPO, UBE3B, VEGFA, VEGFC, VIP, VWA3B, WAS, WIPF1, WNT5A, XPA, XPC,
YWHAZ, ZEB1
